L-tyrosine catabolic process
Mus musculus, Gene Ontology annotations

The chemical reactions and pathways resulting in the breakdown of L-tyrosine.

Identifier: GO:0006572
Synonyms: tyrosine breakdown; tyrosine catabolism; tyrosine degradation
Parent terms: is a amino acid catabolic process; is a aromatic amino acid catabolic process; is a proteinogenic amino acid catabolic process
Aspect: biological process
Evidence codes: IBA biological aspect of ancestor; IDA direct assay; IEA electronic annotation; IMP mutant phenotype; ISO sequence orthology; ISS sequence or structural similarity; TAS traceable author statement

Genes annotated directly (6):
- Fah (fumarylacetoacetate hydrolase): involved in, IMP PMID:11209059; IBA; IEA
- Gstz1 (glutathione transferase zeta 1 (maleylacetoacetate isomerase)): acts upstream of or within, TAS PMID:10373324 | involved in, IMP PMID:12052898
- Hgd (homogentisate 1, 2-dioxygenase): involved in, IEA; ISO
- Hpd (4-hydroxyphenylpyruvic acid dioxygenase): acts upstream of or within, ISO PMID:31537781 | involved in, ISS; IBA; ISO; IEA
- Il4i1 (interleukin 4 induced 1): involved in, ISS; ISO
- Tat (tyrosine aminotransferase): involved in, IDA PMID:21153519; IBA; IEA; ISO
